Transcription factor: ZNF704 (zinc finger protein 704)
Species: Homo sapiens
Database: ChEA3 tissue library, fibroblast
Content: genes co-expressed with the factor in samples of this tissue

Co-expressed genes (300):
MTHFR, PRG2, ZBP1, LAMC3, L3MBTL4, TBC1D20, PNISR, UPB1, MTND2P24, RHBG, CD38, EEF1DP3, MTCO1P53, CCNP, RP11-1109M24.13, LAG3, PRKCZ, ZNF101, KREMEN1, AC113404.1, POLR3K, LAX1, APEX2, NPAP1P2, UROS,
RP4-796I17.5, NAP1L6P, SLC9A4, HES2, WDR59, ZNF587B, RADIL, SYT17, RP11-820K3.3, GALNT9, SLC25A41, KCNT1, NEDD8-MDP1, MAGEA10, VAX1, DGCR8, NICN1, EFCAB5, RP11-574E24.3, POLR2M, SLC37A3, AGPAT4, HGSNAT, FYB2, CLDN19,
HNF4G, DOCK8-AS1, HEATR4, PHF12, SVOP, PLA2G6, LSAMP, BIVM, CTD-2528L19.3, PALM, ZNF577, GIMAP2, FBXO46, RP11-542C16.2, DNAAF10, ANG, LILRA2, SLC35G5, COQ4, BTNL9, ADGRF2P, MAX, DENND4C, UNGP1, FHIP2A,
TBX19, RP11-209M4.1, PLEKHG3, GOLGA8B, CCZ1B, F8A1, CASQ1, PCDH11Y, OR10V3P, LRTM2, TOX3, ZNF575, TMEM116, TUBB4A, PSMB7, SPMIP8, OLA1P2, ERICH3, SLC19A4P, WDR7, KLF5, SERBP1P1, GEMIN6, RPSAP36, TESC,
BICRA, KLB, SLAMF6, NMNAT1, EIF1AD, CRYGS, BRCA1, EXOC3L4, GSDMA, MAST1, RUSC1, APOBEC3A, HSPD1P6, DHFR2, RP11-58E21.1, PEX16, ZNF670-ZNF695, RSPO1, GPR65, NIBAN3, CLNK, STEEP1, FANCE, CCDC30, MGC2752,
BMP8B, RNF144A, ATP2B2, CEP135, SIN3B, PTK6, KCNAB3, PADI4, SLC3A1, KIAA1614, CNGA1, APELA, NUFIP1, PCDHA9, AD000671.6, MYO18A, C19orf25, ACSBG1, NUDT6, SSX5, IQANK1, ELAVL2, SPG7, PLA2G2C, ZNF644,
SDE2, LMX1B, TMC7, SNRK, NLRP8, RSU1P2, PLA2G4E, WDR73, SNX10, ICAM2, ARHGAP28, B3GALT5, TAC4, MC2R, PRKXP1, HIC1, SLA2, MIA2, SCN1A, ADGRD2, OR7E94P, DNAJC12, FHIT, MALSU1, RP11-331G2.6,
PECAM1, RP11-428G5.7, SUN3, PDHX, BCAM, DNAH17, BHMT2, PRAME, HRK, PRKN, AARD, SOX10, XRN2, CRACR2A, RP11-1109M24.14, CTD-2192J16.17, SMOC1, SH2D3A, VWA1, RPL26P19, RBM3, NBPF11, CDH19, RP11-809N15.3, GAS7,
AUNIP, MRPS31P5, ARHGAP26, TET2, CCDC28A-AS1, FGD5, ASCC3, C19orf47, KLHL8, EHMT1, RP11-791G16.2, NFATC4, RP11-570L14.1, MRPL48, CDC20B, OCLN, KLHL26, ATP5MF, PPRC1, H3P16, KCNG4, ZNF316, UBE2L5, MSH5, LRRC25,
MYL10, KIAA1755, TNRC6A, STX8, KCNB1, ALDH5A1, NUMBL, EXO5, BPIFB1, ARHGAP42P4, TMEM108, NME6, ZBTB3, LEF1, DISP2, CCDC122, GSTT4, PLEKHH1, FAM149A, STON2, PNPLA2, GGT5, MED15P9, MLANA, S100B,
LRRC36, TMPRSS3, KCTD19, LDLRAD4, NPAP1P3, RGS1, SEPTIN4, ZNF232, SRL, PROX1, KCNN3, ZNF621, GTF3C5, PKNOX2, DMRT3, PDPN, CELF2, PXMP4, CALM1, DNAJA4, SFRP2, EGR3, DNAH2, LGI2, CEACAM8,
TMEM145, MILR1, BIRC7, PTGFRN, ANKRD44, ZNF292, ARHGAP42P5, GOLGA8R, TRPM7, TYR, TEX11, KLHL24, BORCS7, MBP, SH3GL1, GNAL, ZNF257, IGSF3, SPON1, PLEKHD1, TSC22D3, RP1-217P22.2, ABO, SPN, ATF3
